PLS1 (Homo sapiens): relations recorded in MSigDB transcription factor motif sets

PLS1 has its expression controlled by CEBPA; GATA1; HNF1A; HNF4A; IRF1; NKX2-1.